amyloid-beta formation
Xenopus laevis, Gene Ontology annotations

The generation of amyloid-beta by cleavage of the amyloid precursor protein (APP).

Identifier: GO:0034205
Synonyms: beta-amyloid formation; beta-amyloid polypeptide formation from amyloid precursor protein; beta-amyloid polypeptide formation from APP
Parent terms: is a amyloid precursor protein catabolic process; is a amyloid-beta metabolic process
Aspect: biological process
Evidence codes: ISS sequence or structural similarity

Genes annotated directly (2):
- psen1.L (presenilin 1 L homeolog): acts upstream of or within, ISS
- psen2.S (presenilin 2 S homeolog): acts upstream of or within, ISS
